Organism: Xenopus laevis
Source: Alliance of Genome Resources disease annotations
Evidence codes: IEA electronic annotation

Associated genes (2):
- lmnb2.L (lamin B2 L homeolog): implicated via orthology, IEA based on LMNB2 (Hsa)
- lmnb2.S (lamin B2 S homeolog): implicated via orthology, IEA based on LMNB2 (Hsa)

Disease: progressive myoclonus epilepsy 9
A progressive myoclonus epilepsy characterized by childhood-onset severe myoclonic and tonic-clonic seizures and early-onset ataxia that has material basis in homozygous or compound heterozygous mutation in the LMNB2 gene on chromosome 19p13.3.
Identifier: DOID:0111450
Synonyms: EMP9; EPM9; PME type 9; progressive myoclonic epilepsy 9; progressive myoclonic epilepsy due to LMNB2 deficiency; progressive myoclonic epilepsy type 9
Parent terms: is a autosomal recessive disease; is a progressive myoclonus epilepsy
